Personality
Homo sapiens, Enrichr library PhenGenI Association 2021

Set type: genes mapped to variants associated with a trait
Resource: https://www.ncbi.nlm.nih.gov/gap/phegeni

Genes (641):
PPM1H, PDGFC, TXNDC12, TCP10L3, CRY1, SLC38A4, MCTP1, RPS19P3, BTF3P2, WNT6, IFNGR1, SEC22C, ZHX2, ATP5MC2P2, TASP1, RPS7P5, PXDNL, SNX6, ADAM20P3, OR5B12, TPH2, CHRM3-AS1, PTPRD, NKTR, ADGRF1,
TBC1D32, ALG10, FAM184A, RPL18P8, SYT16, MTCL1P1, RPS26P34, RAPGEF5, GPX7, HFM1, METTL15P2, RPL7AP33, ISCA1P1, CDK4P1, FRG2B, RSL24D1P9, PLXNA2, LRP12, PALLD, OLFM1, LINC00939, PSD3, RPS2P34, GPM6A, KCNH5,
RPS7P6, GPRIN3, CMTM2, MIR4289, LINC01621, RGS11, PCMTD1, TEX36-AS1, BNIP1, MTND5P30, RPL26P19, RNA5SP428, LINC01558, PCDH7, HSPB3, RPS15P8, ERCC4, FDPSP6, MTRNR2L5, RPL6P14, CNKSR3, SGO1-AS1, TRIM37, HYI, MIR548AD,
SLC15A5, KATNAL2, UBA52P6, COX6CP2, SCARNA15, KCNA5, SMOC2, EEF1D, CYB5AP2, MIR8084, SLC25A5P2, LMO7DN, ST13P6, PCNPP2, SS18, ZBTB18, TRIB2, LOC102724731, MIR3667HG, ZNF165, SHISAL2A, KRT18P63, RNU6-21P, ACOXL, OR56A4,
ELMOD1, MIR3681, OSTN, LINC02907, NSG2, RASSF2, SCP2D1-AS1, WWOX, GALR1, CBLN4, FOXN3, KCNS3, CCDC85A, LOC100132731, RPS15AP14, CCT6B, PTPRG, RPS20P19, CDH4, BDP1P, RDH14, RNA5SP105, BRWD1, RPL34P16, RANP6,
PACRG, ALCAM, FTMT, RPL35P7, MRPS36P1, RPL35P9, LINC02913, CSF1, RPL35AP7, PTPRF, FAM168A, LINC01600, FGF20, AKR1E2, SAR1AP3, ST13P1, SMARCA2, LINC00917, LINC01249, LINC02817, CYYR1-AS1, AHCYL1, ACSBG1, MAP6, CADM2,
SPMIP3, CAPZA3, GTF3AP1, NDE1P1, ZMAT4, RPS27P18, NKAIN2, CPQ, LINC00603, DAB1, PRR16, LMX1A, ECI2, RAB9BP1, SORCS2, SHC3, SMOC1, LINC00308, LINC00620, MTSS1, GNAO1, HSPA8P8, ABLIM1, JAKMIP2-AS1, LINC00595,
OLIG3, TENM2, SCN5A, TACC2, THUMPD2, PTGER4, LINC02915, RBFOX1, USP24, HMCN1, RPL7AP44, HDAC9, FLT1, MTHFD2P1, HAUS6P1, LINC00705, MIR1255B1, ZNF407, SMARCE1P2, LRRTM4, MIR30D, L3MBTL3, NAV3, SGO1, MYO1D,
RPL26P5, EEF1E1-BLOC1S5, IL17RD, RPL23AP8, LINC01248, CES5A, IMPA1P1, NPIPA7, SCUBE1, HTR1A, PAK5, FAM170A, QTRT2, LOC100996338, RPL29P29, DNAJA1P4, LINC00707, PARD3B, NXPE2, ARPIN, KC6, SAXO6, MIR548AG1, CITED2, RAD23B,
JAKMIP2, MRPS35P1, FRK, HMCN2, LOC101928817, EIF4A1P7, TXNRD2, LOC102724271, CEP162, RORA, ERBB4, RNA5SP87, GRM8, DRICH1, LOC101927342, EIF2AP4, ABCG1, CDCA7L, RPL10P11, PHOSPHO2-KLHL23, LINC00624, HNMT, RNU6-26P, OR56A1, KTI12,
ADD2, PPIAP22, THSD7A, CRYGC, TPT1P9, IGLL1, TXLNB, ORC1, PRNT, MCPH1, DNAH11, CNTNAP5, DENND1A, FIGLA, SNRPCP1, LTA4H, MEOX1, FOXG1, SLIT2, GRM7, PBX1, RPL18AP17, INSIG1, MED27, ID4,
OR5B2, CLOCK, NRXN1, LOC101929199, IRX2-DT, APBB2, IDO2, MIR924HG, RPS6P15, OR6L1P, IPO8, LINC01214, DCTD, ZNF133, SNHG21, PDZRN4, CSRP1, MRPS36P2, SLC9A8, PRKCA, IGF2BP3, FMN1, TSN, EGLN3P1, LINC00583,
RGS18, LOC101927374, RPL17P45, UQCRFS1P3, CAMK1D, NRP2, CFAP299, CCDC88C, LINC01423, ZMIZ1-AS1, RPS27P21, MIR548F1, RPL32P28, LOC102724881, OSTF1P1, SLC9A4, POM121L12, IFNLR1, RPL21P34, LOC339975, ZNF75A, SLC10A5P1, LOC100507443, RPS6P19, VN1R57P,
PPARGC1A, ZNF365, HSPA9P2, ARHGAP29, ARMC10P1, GAPDHP71, RPS26P13, ST18, PODXL, HS3ST4, LINC01003, CNTNAP2, HMGN2P28, CCDC33, LINC03103, PITRM1-AS1, MIR6856, ZNF385D, RNU6ATAC2P, FTLP7, RNA5SP93, FEN1P1, RPL7P6, MIR9-2HG, LGMNP1,
RFPL4AP5, RIPK2, DDX10P2, RGS4, CADM1, CCDST, LETR1, LINC02694, TUNAR, MIR4472-2, AFF1, ZNF532, SRIP1, INSL3, ATXN8OS, CEBPB, P2RX7, NTF3, DIPK1C, EXTL2P1, LINC00173, FAT1P1, BLOC1S5, COG3, PTCHD3P2,
GRHL3, XYLT1, CDC42P6, SHMT1, RPS26P30, CFAP418-AS1, DMAC1, RANBP6, CYCSP39, DPYS, UNC79, CCDC59, ST8SIA1, IGSF11, LINC00290, RPL12P40, LOC101928964, RPS11P4, PLCE1, MTND5P4, ETV4, DRD3, PART1, SEPTIN9, RPL21P110,
RPL21P46, OR10Q2P, RNA5SP234, P2RY6, TNFRSF21, SERPINH1, PTPN14, GRIK3, MIR4262, BLOC1S5-TXNDC5, CNTN4, MAST4, SLC9A2, NAT2, RPL19P15, GPAM, FBXO8, FAF1, ZNF263, UTP20, SEPTIN2P1, MRPL49P2, RNA5SP279, CMTM3, FAM32EP,
NR4A2, RASGRF2, RPL21P99, BRD10, FENDRR, KLHL29, PXDN, RPL18P1, SPTLC3, RPL17P36, RPL23AP54, TET2, UBR3, PRICKLE1, ODF2L, RPL7L1P2, LOC102724651, RBBP4P2, NTRK3, FTH1P21, SNX18, PCDH15, LINC01019, LOC101928323, DTHD1,
ITGA3, ARPIN-AP3S2, IER5L, RHOH, DAPK1, SH3BP4, LOC101927009, NFYAP1, PRDM5, DUSP10, FRMD3, RPS6KA2, WSCD2, ZDHHC14, PSMC1P11, LINC00676, RPL17P14, ARSJ, GJB2, BFSP2, TMEM212, SHISA9, SLC25A48, LRATD2, OACYLP,
MYO16-AS1, DPYD, SETBP1, MSC-AS1, UNGP1, KLF6, DLX3, RNA5SP189, ASB17, PER3P1, OR10T2, LINC00052, DAAM1, MTND2P17, IRF4, RPL26P21, PHACTR1, RPS18P6, TSHZ3, DLG2, OR5B3, RNA5SP487, RNA5SP173, MIR4500HG, CDH13,
DYRK1A, LOC102724557, SCD5, LOC100129345, LINC00433, RPL19P17, CACUL1, RPS11P1, HNRNPA1P46, UNC13C, BEAN1, ZNF488, RPL23AP56, RNA5SP272, LTF, SPHKAP, LIN28B, RSL24D1P10, OAF, ST13P9, MIR548X, TBX5-AS1, LOC101928989, PTCSC2, HNRNPA1L3,
ITGA11, NOS1, PKMP5, OR2AT1P, TYR, LINC01235, CMAS, FAM234A, CDH17, C1QBPP1, FBLN1, NRSN1, LINC00900, EIF2S2P7, CREBL2, SFMBT2, BRINP1, ZFYVE9, RPL21P36, SPATA20P1, FSD2, NAALADL2, LOC101928392, OR2AT4, ST3GAL1,
OR10K2, LINC01029, CDH8, OR10W1, SNX10, PLA2G12AP1, NALCN, TCL1A, TRHDE-AS1, MARCKSP1, CICP17, CCDC190, ANK3, LINC00395, ZNF521, SETP7, MIR1305, ITK, PTMAP8, PSMC6P2, RPS6P22, LOC101928166, FABP12, CORO2B, LINC02906,
ARHGEF17, ARIH2P1, TMEM132E, HMGN1P17, TMEM178A, CDC7, ASS1P11, RNA5SP356, LINC00922, FNDC3B, SULT6B1, CKAP2L, HTR5A, KLHL23, TRIM29, MRPL50P1, LOC101929341, MAP3K1, IL1A, COX6A1P3, RPL35P8, RPL9P21, DACT2, AGAP1, LOC101929380,
ERG, TRC-GCA5-1, DNAJA4, TSC22D2, RPS8P3, ST6GAL1, INTS7, EEF1GP7, ZKSCAN2, RBMX2P4, BTF3P7, ACTG1P13, SUCLA2P2, UGT8, TMCC3, MIR8063, SH2D4A, TRE-CTC12-1, COL24A1, CDKAL1, PRG4, MIR548AG2, KCTD12, PRKCA-AS1, LOC101927378,
TCIM, ROBO1, SLC39A11, SKA2, FUNDC1, SPEF2, STIM1, SHC4, MOCS3P1, MINAR1, LRRC4C, RREB1, DMRTA1, RXRG, BBS9, HS6ST1
